POU5F1 (POU class 5 homeobox 1) (part 1 of 5)
Homo sapiens, UniBind robust binding sites

Method: ChIP-seq peaks with a well-placed motif match, within 1000 bases of a transcription start site; from most of the collection's experiments

Genes with a site, most supported first (12345):
HDAC9, RNU5A-8P, LOC105372703, LNC-LBCS, NADK, DNMBP, ENSG00000278892, LOC105370047, PIPOX, ENSG00000278026, PRICKLE1, ENSG00000227036, TCF4, CBY1, FAM227A, ENSG00000251526, DAGLB, NOTCH1, NALT1, MIR4674, ENSG00000289894, OBI1, SNRPN, LOC105370969, TEKT3,
SLFN12, MIR21, FCHO1, ENSG00000214369, RPL36P7, ENSG00000288747, FLAD1, ENSG00000289158, LRRTM3, ENSG00000289325, KIFBP, ENSG00000234026, ENSG00000288789, AC073655.3, MIR4472-2, SRRM4, HNRNPA3P8, AC108482.2, ENSG00000248351, ENSG00000288916, AHCYL2, LZTS1-AS1, FSBP, DUSP12, FGFR2,
WNT5B, AC024909.1, ENSG00000259285, ZSCAN2, GID4, ATPAF2, TGIF1, AC105105.3, LRRTM4, RNA5SP107, ZNF589, MIR4447, AC018680.1, STOX2, MIR9-2, ENSG00000225165, ENSG00000288774, TIAM2, THBS2, DSTNP3, ENSG00000253633, ENSG00000253320, LINC03062, NRARP, RPL22,
PLEKHG5, AL592431.1, ENSG00000238042, SOX6, POU6F1, E2F7, USP44, RMST, TTC7B-AS1, ZBTB4, ENSG00000181222, CCL2, PLEKHG2, LOC112268411, LOC107985876, AC010894.3, ENSG00000234282, AL132655.3, ENSG00000232455, CACNA1D, PHLDB2, AC117509.1, FBXO40, AC104825.1, MIR302C,
MIR302A, MIR302CHG, MIR302B, ANK2, ENSG00000288549, ENSG00000279883, LOC107986448, AC025465.3, CDX1, GUCA1A, ESR1, ENSG00000288798, RNU6-397P, NRG1, ATAD2, GLRX3P1, GADD45G, ENSG00000285907, ENSG00000250068, PDCL, RPL18AP4, ZRANB2-DT, BRINP2, GS1-204I12.4, LINC00862,
TACC2, CLLU1, PGAM1P5, EGILA, OTX2, ENSG00000243225, GABRB3, AC102941.1, ENSG00000259635, ENSG00000289181, WNT3, HOXB1, SPAG9, ZNF532, MSH6, AC092675.1, RIF1, AC074286.1, ENSG00000227946, ZNF343, PMEPA1, NKILA, ASMER1, MIR885, DPPA4,
ENSG00000289358, ENSG00000250339, MIR302D, MACROH2A1, AC026691.1, ENSG00000275419, AL627422.2, ENSG00000288968, ENSG00000236751, MED12, RHOXF1-AS1, GFOD3P, TMEM39B, INKA2, INKA2-AS1, AL121985.1, AC104461.1, DUSP13B, IFIT3, LINC01499, ARHGAP42, SCNN1A, LTBR, GPR19, ATF7IP,
RFX4, SACS, ENSG00000236094, AL392023.1, ENSG00000259354, AC009654.1, SMAD3, GJC1, LOC124904154, MKNK2, ZNF428, ENSG00000227028, LINC01159, AC009951.5, ENSG00000289199, LOC107985532, ZNF385D-AS1, FOXP1, FILIP1L, REST, FAT1, RNU6-173P, HEXB, ENC1, NEUROG1,
ENSG00000234261, FAM120B, AC004160.1, FBP1, PTCH1, AL161729.1, AL034417.4, RNU6-777P, AL445248.1, SF3A3, PATJ, PTGFRN, AL157904.1, POU2F1, SWT1, TRMT1L, AL662889.1, RNU6-1250P, GSTO1, ENSG00000255533, TRIM22, AC090138.1, LINC02741, ENSG00000291249, GALNT8,
GAU1, ENSG00000244573, ENSG00000290040, ENSG00000214772, RASSF8, RASSF8-AS1, CNOT2, DUSP6, GPC6-AS1, RPL21P112, MIR4708, FOXN3, LOC101928499, ENSG00000280309, LOC105371574, STAT3, RPL27, ENSG00000279602, JPT1, AC027584.1, OLFM2, CYP1B1-AS1, PCBP1-AS1, AC013716.1, LOC105373514,
LINC01823, ENSG00000289026, ENSG00000280229, AHCY, ZFP64, BX322559.1, TXNRD2, RFTN1, HESX1, EIF4E3, SLC12A8, PLCH1, ENSG00000225742, AASDH, ENSG00000269921, PAQR3, ENSG00000249307, ENSG00000284968, ENSG00000248740, JADE1, AC097375.4, PDE4D, ENSG00000249157, ENSG00000286839, SH3PXD2B,
H2BC4, ENSG00000291336, LOC101928782, AC005692.2, PRKAG2, CNPY1, AC008060.2, ENSG00000289127, TAF12, TAL1, AL157944.1, ENSG00000232624, AL158834.2, RNU7-193P, ANK3, AL583852.1, CNOT12, AP000781.1, AP002856.2, NANOG, FGD4, MYRFL, CCNG2P1, AC004217.1, SUCLA2,
LINC00458, RNU7-88P, GPC6, AL355338.1, ENSG00000229520, MAP2K5, LOC102724452, AC103871.1, AC090907.3, MAPK8IP3, AL031710.2, ZSCAN10, QPRT, KIFC3, LINC00469, TBC1D16, ENSG00000289833, ENSG00000267146, TMEM259, RNU6-2, ZNF101, KMT2B, DLL3, MIR3191, AC130710.1,
HK2, AC018866.1, ERMN, ENSG00000289205, ENSG00000225216, BLCAP, MIR124-3, TNRC6B, CRIPTO, DCP1A, EOGT, CD200, SOX2-OT, ETV5, ENSG00000288589, KLHL5, RBM47, SMARCAD1, SMARCAD1-DT, ENSG00000289314, SFRP2, AC020551.1, CDH10, MAST4, F2RL1,
ENSG00000289924, PRR16, LOC105379158, LINC02240, AC091820.2, AL031123.5, NUP153, DAAM2-AS1, DST, GJA1, ENSG00000288714, PLAGL1, LATS1, HPAT5, ETV1, ESRP1, AGO2, ENSG00000271959, SMARCA2, RAD23B, TBL1X, L29074.1, RNU5E-1, AL021155.5, RNU1-2,
TEX46, CNR2, AL360012.1, RNU11, RN7SKP91, Y_RNA, CCDC28B, NFIA, ADGRL2, THEM4, AIM2, ENSG00000230777, RBBP5, DUSP10, BAMBI, PARD3, PRKG1-AS1, COL13A1, ENSG00000279814, RNU6-1231P, CCND1, ING4, AC125494.1, ENSG00000176654, NECAP1,
ENSG00000279865, ENSG00000257225, LOC124902923, CBX5, SLC6A15, ENSG00000139323, GALNT4, POC1B-GALNT4, ENSG00000270344, ENSG00000287982, AC084018.2, AC068768.1, NUDT15, ENSG00000289968, RN7SL2, AL627171.1, ENSG00000282885, ZFP36L1, ENSG00000289289, AC012409.4, AC018767.1, TP53, WRAP53, NME1-NME2, NME1,
AXIN2, ENSG00000228639, LINC01152, LOC105371899, ENSG00000280122, AC026585.1, DPP9, RAB4B, ENSG00000171570, OPA3, MIR3190, GRWD1, AGBL5, SPTBN1, ADD2, CHRNA1, RNA5SP114, SPATS2L, MIR548F2, ENSG00000256566, MIR6870, JAG1, LINC01716, RPL13AP26, LOC105374042,
RPL32P3, ENSG00000214301, ENSG00000289086, MB21D2, KCNIP4, ENSG00000289902, MTTP, SGMS2, SEC24B-AS1, MIR367, SYNPO2, USP53, ENSG00000178636, AC080079.2, SORBS2-AS1, ENSG00000250529, ADAMTS16, PURPL, AC024587.2, DIAPH1, MAT2B, LOC124906551, GCNT2, AL646090.2, ENSG00000228624,
HEY2-AS1, SF3B5, EIF3B, ENSG00000283618, ENSG00000196295, DPYSL2, ENSG00000287152, IDO2, AC018607.1, AC120042.2, OSGIN2, CER1, BANCR, CDK5RAP2, ENSG00000236643, SET, ENSG00000234705, RPL6P30, MIR3915, ENSG00000273974, ENSG00000275254, ENSG00000275625, PLS3, INTS6L, INTS6L-AS1,
PDPN, KLHDC7A, ARID1A, ENSG00000290006, AK2, ENSG00000284623, RNU5D-1, ENSG00000291138, LINC00853, ENSG00000225506, RNU1-75P, H2AC20, H2BC21, BX470102.2, LMNA, MEX3A, PBX1, ENSG00000272205, ENSG00000287989, ENSG00000229016, ENSG00000286719, RPS7P3, NET1, LINC02644, NODAL,
ENSG00000279502, HHEX, TLL2, LDB1, ENSG00000288933, CCDC172, ENSG00000258114, OR51H1, DENND2B, ZBED5, ZBED5-AS1, RASSF10, ENSG00000254670, CSTF3, CSTF3-DT, TSGA10IP, RNF169, ENSG00000236437, ENSG00000149557, LINC01619, PSMD9, ENSG00000256950, AC069503.4, AC079949.2, CDX2,
MAB21L1, KLF5, AL133372.3, NPAS3, EGLN3, MIR4504, PLEKHG3, MIR625, AL133467.2, RPL23AP11, AVEN, RNU5B-1, IFT38, ENSG00000279202, CHD9, ENSG00000261348, CHST4, ZFHX3, TIMM22, ALOXE3, SNORD118, AC005863.1, ENSG00000243686, THRA, RNF43,
ENSG00000262001, L3MBTL4, NEDD4L, ELL, EGLN2, MIR512-1, MIR512-2, TRMT61B, CDC42EP3, ENSG00000232046, TIA1, KDM3A, EPB41L5, ZEB2, PSMD14-DT, ENSG00000279160, AL353612.1, ENSG00000279082, CDK5RAP1, ENSG00000288878, AL391095.1, ADNP, STX16, STX16-NPEPL1, ENSG00000237945,
SLC25A18, UFD1-AS1, C22orf39, UFD1, CDC45, HORMAD2, HORMAD2-AS1, IL17RD, NDUFB5, MRPL47, ENSG00000288698, ST6GAL1, LINC02028, G3BP2, ENSG00000235043, ATOH1, ENSG00000250103, CAMK2D, LINC01091, AC115622.1, SLC7A11, TRIM2, FSTL5, WWC2, WWC2-AS2,
ENSG00000250106, DNAH5, CDH9, ISL1-DT, ENSG00000289462, SLCO4C1, ACSL6-AS1, SAR1B, VTRNA1-3, AL139807.1, ENSG00000272269, H3C7, LINC02569, ENSG00000237923, LINC01276, COL21A1, LINC01013, ENSG00000213076, LINC02538, ENSG00000287594, FERD3L, KBTBD2, ZMIZ2, EGFR, SDHAF3,
ENSG00000224448, ENSG00000278683, LOC105375483, AF067845.5, MIR124-1HG, RBPMS, TTI2, SNORD13, SFRP1, ZFHX4, RNU6-925P, AC084346.1, CFAP418, CFAP418-AS1, AL451137.2, TSTD2, GRIN3A, LINC01503, ENSG00000226355, SCML2, SAT1, SAT1-DT, LOC127933115, PCYT1B, HMGB1P32,
MYCL-AS1, LOC101926907, ENSG00000271618, AC092813.2, CDC7, DNTTIP2, CNN3, GPSM2, LRIG2, LRIG2-DT, RNVU1-14, AC245014.3, RNVU1-6, ENSG00000233396, AC239799.2, RNVU1-22, RNVU1-27, ENSG00000289593, RABGAP1L, ENSG00000227141, ENSG00000285847, KCNT2, PPP1R12B, HHAT, ENSG00000213036,
CENPF, RRP15, LINC02869, CNIH4, LGALS8, AC025946.1, MEIG1, SKIDA1, LINC00838, AL592430.2, EGR2, LGI1, SCD, ENSG00000231188, CASC23, RNF141, IRAG1-AS1, RRAS2, AP001363.2, TUT1, ENSG00000255508, WDR74, RTN3, MALAT1, AP000769.2,
ENSG00000179038, AP006295.1, DLG2, SESN3, TMEM123, ZNF202, ENSG00000290080, ENSG00000254591, CCDC77, SLC2A14, ENSG00000290484, ENSG00000288954, ENSG00000256155, LINC02955, RND1, AC079310.1, RPS26, AC034102.3, STAT6, OS9, AC022511.1, CPM, TXNRD1, ABTB3, KCTD10,
ENSG00000257658, RNU4-1, SIRT4, ENSG00000286586, CCDC92, AC068790.6, KBTBD6, KBTBD6-DT, SCEL-AS1, ENSG00000289878, ENSG00000270433, ENSG00000290642, ENSG00000289195, FNTB, LINC02325, ENSG00000287973, ENSG00000259750, RNU6-1, SALRNA3, STRA6, LINC02128, PSMD7-DT, ENSG00000260498, MNT, ENSG00000266282,
ACBD4, RAD51C, TEX14, IGBP1C, SKA2, PRR11, MIR4729, SNORA50C, ENSG00000281311, MAP2K6, CD300LB, LOC107985074, AC011933.4, TNRC6C, MTCL1, CTIF, LIPG, ATP8B1-AS1, ENSG00000267409, REXO1, PIP5K1C, SLC1A5, ZNF331, SEPTIN7P8, MYCN,
MYCNOS, AGBL5-AS1, ENSG00000233723, KANSL3, LMAN2L, LINC01102, ENSG00000234177, LIMS1, R3HDM1, ENSG00000232606, ENSG00000287115, AC019197.1, GALNT3, ENSG00000289002, MFF-DT, COPS7B, RBCK1, NSFL1C, XRN2, AL117332.1, EFCAB8, SCAND1, RIPOR3-AS1, GNAS, AL117379.1,
ENSG00000279390, AJ009632.2, ENSG00000159216, CLDN14, AP000696.2, B3GALT5, LINC00323, Z82244.1, APOBEC3D, SREBF2, HACL1, BTD, RPSA, ESRG, LINC00698, PRICKLE2, CD200R1P1, AC093010.2, SLC15A2, TMCC1, AC104640.1, MIR7977, ETV5-AS1, FGF12, PROM1,
TBC1D19, AC097716.1, SHROOM3, PRDM5, AC093599.1, CLCN3, AC022447.6, SREK1IP1, CWC27, AC010273.2, MEF2C-AS2, MIR3660, CEP120, AC109464.1, LINC01844, INSYN2B, ENSG00000289731, RN7SKP70, SLC22A23, MIR7853, MIR5683, LOC105374971, H2AC6, H2BC6, H4C5,
H2BC9, ENSG00000228506, LOC102723831, DCPH1, RMND1, SYNJ2, PDCD2, ENSG00000188185, VOPP1, RPL13AP17, MAGI2, ENSG00000105793, ENSG00000280440, CDK14, LOC107986822, DLX5, ENSG00000235926, CDHR3, LUC7L2, FMC1, FMC1-LUC7L2, ENSG00000188707, TDRP, MIR124-1, LOC100420053,
IDO1, PREX2, EYA1, CRISPLD1, TPD52, PSKH2, ENSG00000248231, CCNE2, YWHAZ, GRHL2, ENSG00000289048, PLEC, DENND4C, SNORD121B, DNAI1, FAM219A, ENSG00000291061, TRPM3, PCSK5, TLE4, GAS1, AUH, GSN, PTPA, AL161785.2,
CDKL5, AC112495.1, ENSG00000289068, GSPT2, MAP2K4P1, DDX3P2, ENSG00000270745, KLHL13, CASZ1, C1orf167, RNU5E-4P, KDM1A, AL512408.1, STX12, AL020997.2, MED18, KHDRBS1, MRPS15, AKIRIN1, GPBP1L1, RNU7-123P, CACHD1, DNAJC6, WLS, RPF1,
BTBD8, ALG14, LOC101928718, AL359915.1, LINC01780, RNVU1-19, AC253572.2, RNVU1-31, RNVU1-8, PRKAB2, ENSG00000180867, AC242426.2, RNVU1-7, ENSG00000206828, LINC00869, CDC42SE1, GABPB2, RFX5, RFX5-AS1, ADAR, GBA1, AL592295.4, AL592295.5, ATF6, ATF6-DT,
RGS5, MGST3, ELF3, ENSG00000234678, AL691482.3, LOC105371689, TMCC2, PROX1-AS1, BPNT1, DISP1, FMN2, DESI2, AL392083.1, MLLT10, MYO3A, ACBD5, RNU6-270P, ENSG00000289412, CREM, RPL7P37, DKK1, HNRNPH3, DDX50, SUPV3L1, TSPAN15,
AL138767.3, TCTN3, LCOR, CWF19L1, PPRC1, ZDHHC6, VTI1A, DHX32, AL162274.1, KCNQ1-AS1, NAP1L4, RRM1, AC091564.6, ENSG00000289518, LGR4, ACCS, ZNF408, ARHGAP1, TMEM138, CYB561A3, INTS5, BBS1, INTS4, TMEM123-DT, C11orf52,
AP001267.4, AP001267.2, KMT2A, DPAGT1, ENSG00000289124, ENSG00000289105, EMG1, PHB2, ENSG00000290146, ENSG00000287075, ENSG00000289928, SMARCD1, AAAS, ERBB3, HSD17B6, RPL32P26, RASSF3-AS1, BEST3, KRR1, AC090679.2, TMTC3, CEP290, MIR5700, NDUFA12, NR2C1,
ENSG00000289510, LTA4H, ANO4, EID3, C12orf76, RPLP0, KDM2B, ENSG00000256742, LINC00327, MIPEP, PCOTH, MTIF3, ENSG00000289827, N4BP2L2, AL354821.1, CLYBL-AS2, SLC10A2, PARP2, RPPH1, RNASE9, LOC101929718, SALL2, PRMT5-DT, TM9SF1, ENSG00000288820,
AL136295.7, RPS29, RN7SL1, ENSG00000214900, NIN, COX16, ADAM20P1, TMEM63C, PSMC1, ZNF839, JAG2, KNL1, OIP5-AS1, CTDSPL2, AC051619.4, SLC12A1, MYEF2, CTXN2, PIF1, RNU5A-1, HACD3, LINC02205, MAN2C1, RASGRF1, PDE8A,
VPS33B, VPS33B-DT, AC068831.6, ENSG00000284946, MCTP2, NR2F2-AS1, LRRK1, ALDH1A3-AS1, MAPK8IP3-AS1, ATP6V0C, ENSG00000259784, ENSG00000287340, ENSG00000140650, TMEM186, AC007218.1, UQCRC2, AC092119.2, POLR3E, COG7, LOC124903667, FBXL19, FBXL19-AS1, ZNF423, AC007347.1, AC009055.2,
LINC01572, AC099508.2, TMEM231, AC009148.1, ENSG00000289067, HASPIN, ARRB2, ENSG00000280254, ENSG00000230201, TMEM220, ENSG00000226478, AC104024.3, PHF12, NUFIP2, ENSG00000264458, ASIC2, RFFL, TAF15, AC015849.2, ETV4, G6PC3, ENSG00000291175, NGFR, FAM117A, KAT7,
LOC100418888, ENSG00000290039, YPEL2, SNORD104, SNHG25, CPSF4L, H3-3B, CYTH1, USP14, AP002478.2, LDLRAD4, AP005131.2, CABYR, AC090206.1, ZNF24, KATNAL2, RNU6-567P, CDH7, TIMM21, FBXO15, ENSG00000264116, ENSG00000266256, MED16, RNU6-9, ZNF426,
ZNF426-DT, ZNF653, ENSG00000267477, OCEL1, MRPL34, RAB3A, COPE, DDX49, SUGP2, ARMC6, RN7SL150P, EID2, EXOSC5, BCKDHA, ERCC1, SPHK2, FUZ, SPIB, ZNF175, ENSG00000289967, ZNF613, SYT5, UBE2S, ZNF444, ZSCAN5A,
ZNF264, ZNF587B, RPS7, LOC124907726, ID2, LPIN1, TP53I3, ENSG00000119812, GALM, SRSF7, GEMIN6, MTA3, LINC01833, ENSG00000271707, AC092155.1, LINC02576, PCBP1, AC022210.2, MIR4780, RNU4ATAC, ENSG00000265451, ENSG00000284659, ENSG00000234060, ENSG00000227176, ENSG00000228507,
NUP35, HSPD1, KLF7, ENSG00000289113, RPL37A, RPL37A-DT, ENSG00000233143, ENSG00000228681, MFF, LOC100289473, AL109837.2, SEC23B, NKX2-2, RBM39, ENSG00000289872, EPB41L1, PPP1R16B, AL161937.1, MIS18A, PAXBP1, EPCIP-AS1, GART, RCAN1, ENSG00000289144, ESS2,
AL020994.1, PIK3IP1, ENSG00000228839, LARGE1, DDX17, RPL3, SNORD43, MRTFA, EFCAB6-DT, PARVG, SIRAL2, AC091493.1, ENSG00000213877, CLASP2, ABHD5, SACM1L, ENSG00000230530, KLHDC8B, CAMKV, KCTD6, PTPRG, RNU6-1129P, QTRT2, CCDC191, ISY1,
ISY1-RAB43, ENSG00000288996, CPNE4, CEP70, ENSG00000289451, LINC01214, KCNMB2, CCDC39-AS1, CCDC39, ENSG00000289435, SOX2, ALG3, EEF1AKMT4, EEF1AKMT4-ECE2, ATP5ME, MYL5, MED28, MED28-DT, RBPJ, RNA5SP159, ENSG00000287182, FRYL, COX18, USO1, NUDT9,
UBE2D3, ENSG00000246560, RPL34, RPL34-DT, COL25A1, COL25A1-DT, ARSJ, ENSG00000230671, ENSG00000249244, ENSG00000250938, GAB1, PRMT9, ENSG00000288637, APELA, DDX60, F11, CTNND2, ENSG00000279531, CDH6, SLC1A3, ADAMTS6, CCNB1, MAP1B, ENSG00000285804, ENSG00000249372,
SCAMP1, SCAMP1-AS1, RPS23, CCNH, ENSG00000285190, MEF2C, MEF2C-AS1, ST8SIA4, ENSG00000289912, GIN1, PPIP5K2, ATG12, AP3S1, LINC01843, PFDN1, PCDHA10, PCDHB1, DIAPH1-AS1, RBM22, HMMR, NUDCD2, BOD1, MRNIP, MRNIP-DT, ENSG00000271361,
ENSG00000288612, AL136307.1, PHACTR1, GFOD1, ENSG00000237786, ENSG00000285639, E2F3, ENSG00000289981, RIPOR2, U91328.2, PRRC2A, ENSG00000289375, PFDN6, WDR46, LINC00336, ANKS1A, DEF6, TRERF1, ABCC10, AL049555.1, COX7A2, AL591030.1, ENSG00000181705, LOC100132659, PRDM1,
TRAF3IP2, ENSG00000285941, NCOA7, SGK1, OLIG3, PEX3, ADAT2, RNA5SP221, SASH1, SUN1, ENSG00000274396, ENSG00000274864, ENSG00000277694, LINC01176, ELMO1, RHBDD2, AC004921.2, PCLO, CDK6, ZNF3, SRPK2, ENSG00000270516, GRM8, ENSG00000242162, MEST,
CNTNAP2, C7orf33, ENSG00000286171, AC073140.2, RNY1, GHET1, ZNF767P, LOC105375610, AC079200.1, MICU3, ENSG00000289225, VPS37A, CNOT7, MTUS1, CCAR2, ENSG00000289603, PRDM14, AC009446.1, MSC, RDH10, RPL7, ENSG00000253553, DECR1, VIRMA, VIRMA-DT,
SLEAR, GRHL2-DT, ENSG00000253434, AC064802.1, CASC11, TSNARE1, AC134682.1, NFIB, PSIP1, BNC2, ADAMTSL1, NFX1, CCDC107, RMRP, SHB, AL354897.1, ZNF510, ENSG00000235494, NCBP1, ANP32B, BAAT, RABEPK, TRUB2, COQ4, REXO4,
BMX, NHS, PRDX4, IL1RAPL1, XK, ENSG00000231566, PBDC1, DACH2, NRK, NKAP, ENSG00000282933, MBNL3, MIR106AHG, CDK11A, ENSG00000227775, RERE, AGTRAP, SZRD1, NBPF1, BX284668.6, ENSG00000290122, WASF2, RCC1, ENSG00000289291, AL354919.2,
ZNF684, LOC105378710, EPS15, ORC1, PRPF38A, AC099791.4, FOXD3, FOXD3-AS1, JAK1, ENSG00000288804, ENSG00000290094, AL513166.1, AL035409.1, DNAJB4, AC103591.3, ADGRL4, SSX2IP, CLCA4, EVI5, TRMT13, SASS6, LOC101928334, RAP1A, SLC16A1, RSBN1,
AL137856.1, BCAS2, NRAS, ATP1A1, ENSG00000287978, ENSG00000230832, RNVU1-21, MIR5087, H2BC18, VPS45, UFC1, UHMK1, CACYBP, LOC105371622, FAM20B, BRINP3-DT, RGS2, INAVA, ENSG00000232296, AL592146.1, PPP1R15B, ENSG00000288934, RCOR3, AC011700.1, PROX1,
ESRRG, ENSG00000228536, C1orf115, BROX, AIDA, COQ8A, LINC01132, ENSG00000289377, MTND3P8, MTCO3P46, COX20, BX323046.2, OR14A16, PRPF18, COMMD3, COMMD3-BMI1, AL158211.2, AL158211.4, ENSG00000277563, ENSG00000285859, ABI1, AL160291.1, EPC1, OR13A1, AC069547.2,
CSTF2T, ENSG00000289527, MIR3924, PBLD, RUFY2, USP54, BMS1P4-AGAP5, GLUD1P3, BMS1P4, ENSG00000290737, POLR3A, TMEM254, ENSG00000230091, ATAD1, PTEN, KLLN, MLDHR, RNU6-740P, EXOC6, HELLS, BTRC, ENSG00000166272, AL731574.1, MXI1, TCF7L2,
INPP5F, SEC23IP, WDR11, WDR11-DT, ABRAXAS2, JAKMIP3, ENSG00000232903, LINC01168, ENSG00000289568, POLR2L, TSPAN4, AC108448.1, ART5, FHIP1B, CNGA4, MRPL17, BTBD10, AC021269.3, RPS13, PIK3C2A, ENSG00000254906, LINC00678, DNAJC24, DCDC1, TCP11L1,
CAPRIN1, ENSG00000255443, IFTAP, RAG2, LRRC4C, API5, ARFGAP2, PACSIN3, KBTBD4, NDUFS3, OR5A2, MTA2, RNU2-2, ATG2A, MAP3K11, MRPL11, ZDHHC24, ACTN3, KDM2A, KMT5B, PPP6R3, FADD, ATG16L2, ENSG00000285693, FCHSD2,
MRPL48, RPS3, SNORD15A, TSKU, LOC124902727, CCDC83, ENSG00000279742, EED, ENSG00000288809, NAALAD2, ENSG00000245552, DYNC2H1, AASDHPPT, KBTBD3, NCAM1, RNU6-1107P, RBM7, C11orf71, ENSG00000255663, CADM1, CENATAC, SC5D, BLID, PKNOX2, PKNOX2-DT,
LOC403312, ARHGAP32, PRDM10, PRDM10-DT, NINJ2-AS1, COPS7A, AC125494.3, ENSG00000288814, ENSG00000256552, CLEC2B, AC022276.1, LMO3, DNAI7, ETFRF1, AC087239.1, TM7SF3, SINHCAF, ETFBKMT, RNU6-1069P, RPLP2P4, RESF1, ENSG00000255760, CNTN1, LINC02461, ENSG00000291253,
LMBR1L, TMBIM6, RACGAP1, DIP2B, TMT1A, ENSG00000289695, TFCP2, TNS2, ENSG00000290814, IKZF4, ZC3H10, PRIM1, RASSF3, LINC02408, TPH2, CAPS2, GLIPR1L1, AC121761.2, METTL25, CCDC59, LINC02392, ENSG00000205056, LINC02453, APAF1, ANKS1B,
CHST11, CORO1C, TCHP, GPN3, FAM216A, RNA5SP373, LHX5, PXN-AS1, DENR, RILPL2, AC068790.9, FZD10, FZD10-AS1, SFSWAP, NOC4L, DDX51, PSPC1, MIPEPP3, LOC101928764, PAN3, MTUS2, FREM2, PROSER1, NHLRC3, WBP4,
GPALPP1, COG3, LCP1, CDADC1, ENSG00000288743, ENSG00000288768, AL353660.1, COMMD6, SLITRK6, LINC00391, ING1, LINC00354, CDC16, AL355075.4, TEP1, PNP, HNRNPC, PRMT5, PSMB5, ACIN1, DCAF11, NRL, RABGGTA, AL096870.6, AL096870.8,
SCFD1, PPP2R3C, PRORP, ENSG00000258790, ENSG00000258711, DLGAP5, WDR89, LOC105370532, HSPA2, HSPA2-AS1, FUT8, ENSG00000274330, FCF1, AREL1, FLRT2-AS1, PPP2R5C, ENSG00000259088, FAN1, FMN1, KATNBL1, TYRO3, LOC105370791, TP53BP1, AC084882.1, SHC4,
USP8, AP4E1, ENSG00000273674, TCF12, C2CD4A, TRIP4, TIPIN, PIAS1, PKM, ARIH1, ENSG00000261423, PTPN9, ISL2, CHRNB4, MORF4L1, SH3GL3, MRPS11, MRPL46, DET1, ENSG00000173867, MIR9-3HG, LOC105371031, ENSG00000272888, LINS1, ASB7,
SNRPA1, SNRPA1-DT, ENSG00000215154, LOC652276, KCTD5, ENSG00000279901, LOC105371062, UBN1, CEP20, LOC124903658, TMC5-AS1, PDZD9, PALB2, DCTN5, ENSG00000279554, ATP2A1, ATP2A1-AS1, MAZ, AC009133.4, ZNF688, AC002310.2, ENSG00000260678, FUS, ZNF843, AC007494.2,
LINC02192, ENSG00000260450, AC044798.2, C16orf78, MMP2, POLR2C, CNOT1, AC040174.1, AC040174.2, DDX19A, DDX19A-DT, FA2H, CLEC3A, GSE1-AS1, C16orf95, C16orf95-DT, ZNF469, CBFA2T3, TCF25, ENO3, AC129492.2, ENSG00000214999, MIR4521, PFAS, MYH2,
SNHG29, ENSG00000277108, SNORD49A, ALDH3A2, SPECC1, SPAG5, ENSG00000227543, AC024619.2, ENSG00000290928, ADAP2, RHOT1, LNCMB1, LASP1, CDK12, AC019349.1, AARSD1, RPL21P4, BRCA1, NBR2, HEXIM1, AC142472.1, ENSG00000262879, HOXB-AS3, AC091179.1, TTLL6,
SNF8, ENSG00000289021, PHB1, ENSG00000279036, CCDC47, DDX42, TEX2, RGS9, PSMD12, ENSG00000267653, MRPS7, GGA3, SEC14L1, EIF4A3, ENSG00000279259, RNF213, CHMP6, OXLD1, METRNL, NDC80, METTL4, RNU7-25P, MYL12A, AP005329.3, AP005202.1,
LAMA1, ANKRD12, NDUFV2-AS1, AP005264.1, PRELID3A, RPRD1A, MIR4319, ATP5F1A, HAUS1, PIAS2, SMAD2, MRO, LOC105372143, LINC01926, ENSG00000275448, ENSG00000279811, PLPP2, TPGS1, ENSG00000266933, ENSG00000267530, LOC101928450, TCF3, ATP8B3, MAP2K2, YJU2,
ENSG00000280247, MAP2K7, AC010336.1, ZNF559, ZNF559-ZNF177, EIF3G, ZNF433-AS1, ENSG00000286098, ZNF563, ZNF442, ZNF791, ZNF490, RAD23A, ENSG00000267598, TPM4, AC005759.1, KXD1, ENSG00000268892, ZNF100, POP4, ZNF536, AC005597.1, UBA2, LOC124904695, ZNF30,
ENSG00000270876, ZNF585A, TIMM50, AKT2, CCDC97, LOC105372401, RNU4-60P, LINC03078, SMG9, ZNF284, ZNF225-AS1, GEMIN7, TMEM143, AC022154.1, CA11, MAMSTR, RRAS, PRMT1, JOSD2, ENSG00000289102, AC010327.8, ZNF628, ENSG00000269859, ZNF579, AC006116.9,
ZNF542P, ZNF460, ZNF460-AS1, LOC124904784, TRIM28, RN7SL525P, MYT1L, RNASEH1, RNASEH1-DT, ENSG00000286905, LOC124905951, AC007463.1, ENSG00000243491, HPCAL1, GREB1, MIR4429, SMC6, GEN1, ENSG00000287881, ENSG00000286707, TRIM54, SUPT7L, SLC4A1AP, ENSG00000278908, FEZ2,
RMDN2, CYP1B1, COX7A2L, SRBD1, BCYRN1, MSH2, NRXN1, ACYP2, RTN4, EHBP1-AS1, AC012368.1, ARHGAP25, ANTXR1, NOTO, ENSG00000287250, MAT2A, PARTICL, USP39, C2orf68, EIF2AK3-AS1, AC092636.1, TSGA10, LINC01849, SLC9A2, RANBP2,
MIR4435-2, TEX41, TNFAIP6, FMNL2, FIGN, LINC01124, SP5, GAD1, GORASP2, CDCA7, ENSG00000279884, ENSG00000226564, CERKL, CCDC150, ENSG00000282836, HSPE1, HSPE1-MOB4, MPP4, SUMO1, CARF, WDR12, FASTKD2, AC007879.2, AC072062.1, RN7SKP38,
ABCB6, STK11IP, ACSL3, AC064853.1, SCYGR4, SLC19A3, PTMA, TBC1D20, STK35, SLC23A2, GPCPD1, SLX4IP, SNRPB2, AL034428.1, ZNF133, AL121759.2, AL109807.1, LINC00261, AAR2, STK4, LINC01275, RIPOR3, ENSG00000287886, FNDC11, HEMK2,
SON, CRYZL1, ITSN1, TTC3, PIGP, AP001407.1, PSMG1, MX1, ENSG00000289322, ENSG00000205424, MCM3AP, YBEY, ADA2, MIR648, DGCR8, YDJC, MAPK1, LOC124900476, MIR548J, CHEK2, PES1, ENSG00000230866, LARGE1-AS1, GTPBP1, ACO2,
ARFGAP3, NCAPH2, LMF2, CRBN, RPL32, SLC6A6, RHBDF1P1, CCDC174, C11orf98P3, RARB, SLC4A7, ENSG00000232167, MIR128-2, AC092053.2, SEC22C, CCDC13, KIAA1143, KIF15, PARP3, RRP9, VGLL3, ALCAM, BBX, SLC35A5, RABL3,
GTF2E1, ARGFX, RUVBL1, AC096992.2, ARMC8, ZIC4, WWTR1, WWTR1-AS1, LEKR1, LINC00881, ENSG00000289409, AC092944.1, WDR49, PRKCI, RPL22L1, NLGN1, PIK3CA, AC012081.1, EIF4A2, AC112907.3, RPL39L, AC022498.1, ENSG00000288794, ENSG00000231770, UBXN7,
FGFR3, RGS12, MRFAP1, AC025539.1, LCORL, ATP5MGP3, LINC02473, PI4K2B, SEPSECS, ENSG00000281501, STIM2, STIM2-AS1, SMIM14, SMIM14-DT, LIMCH1, AC104066.4, LNX1-AS2, UTP3, CDKL2, FAM47E, FAM47E-STBD1, SEPTIN11, ENSG00000289586, CCNG2, ANTXR2,
PRDM8-AS1, RASGEF1B, LIN54, COPS4, HELQ, MRPS18C, ARHGAP24, HERC5, ENSG00000249152, GRID2, METAP1, TRMT10A, TET2, LEF1-AS1, CASP6, PITX2, ZGRF1, SEC24D, BBS12, ENSG00000224786, NUDT6, SPRY1, AC097658.3, GATB, GRIA2,
PSME2P3, PALLD, ENSG00000288728, SAP30-DT, AGA, ING2, LINC02436, SNX25, RNU6-1055P, F11-AS1, ENSG00000288967, MYO10, BASP1, BASP1-AS1, AC022140.1, SELENOP, ENSG00000177738, LOC124900976, SLC38A9, AC008972.1, LINC01331, LOC124900209, TBCA, AP3B1, ARSB,
ENSG00000205464, NR2F1, AC008522.1, ENSG00000272523, ENSG00000289260, WDR36, AC008572.1, RN7SKP57, NREP, SEMA6A, ENSG00000239528, SEMA6A-AS2, AC113398.2, SEC24A, PCBD2, ENSG00000279799, MTND5P11, MATR3, PCDHA12, ENSG00000278915, ENSG00000288892, TAF7, ENSG00000288095, NR3C1, SH3RF2,
GRXCR2, DPYSL3, DCTN4, GALNT10, EBF1, LINC02202, GABRG2, ENSG00000254297, AC008708.1, LOC105377730, ENSG00000289170, DDX41, COL23A1, RUFY1, MIR4638, RACK1, SNORD95, RNA5SP202, NRN1, MIR5689HG, TFAP2A, RNF182, MBOAT1, ENSG00000227803, GMNN,
H2BC8, H2AC8, H2AC10P, H3C9P, H2BC11, H4C9, H2BC16P, H2AC16, ZNF165, AL121944.1, ZSCAN31, ZSCAN23, ENSG00000224157, MIR6834, DAXX, USP49, PEX39, CRIP3, MAD2L1BP, GTPBP2, EFHC1, RNU6-1023P, PHF3, ADGRB3, COL9A1,
CDC50A, TMEM30A-DT, ENSG00000279659, TENT5A, TPBG, ENSG00000286875, ORC3, RARS2, MIR2113HG, RPL7P28, CD164, AL359711.2, CDK19, ENSG00000289262, MED23, ENPP3, SLC2A12, CITED2, PHACTR2, ENSG00000289851, PLEKHG1, CLDN20, ARID1B, TBXT, LNCDAT,
ENSG00000291286, AL078605.1, PDGFA-DT, TNRC18, COXFA4, AC007029.1, OSBPL3, AC004080.2, EVX1-AS, ENSG00000250756, LINC01449, ENSG00000290065, AC017116.1, OGDH, SEC61G, SEC61G-DT, SUMF2, CHCHD2, AUTS2, VPS37D, BUD23, DNAJC30, POR, MIR4651, ENSG00000233491,
ENSG00000230617, SEMA3A, DBF4, SLC25A40, LOC124900238, ENSG00000225701, STEAP2, CLDN12, ENSG00000273299, FAM133B, COL1A2, ENSG00000231170, ASNS, PSMC2, SLC26A5-AS1, HBP1, DLD, ENSG00000279288, ENSG00000004866, MIR6132, KCND2, AC004594.1, ENSG00000286722, CPA4, LRGUK,
TAS2R6P, TRBV26, EPHB6, TAS2R62P, RNY4, DLGAP2-AS1, MTMR9, AF131216.4, TDH-AS1, GFRA2, STC1, ENSG00000289357, PPP2R2A, ENSG00000254111, ENSG00000271938, AP3M2, XKR4-AS1, LYN, CHD7, AC069133.1, BHLHE22, ENSG00000253952, STMN2, AC012533.1, MMP16,
NECAB1, RUNX1T1, RAD54B, NDUFAF6, SDC2, POLR2K, PKHD1L1, EIF3H, UTP23, MAL2, MTBP, MRPL13, TBC1D31, ENSG00000253507, THEM6, LNCOC1, AC108002.1, FOXH1, HAUS6, UNC13B, RUSC2, ZCCHC7, LOC105376034, ZBTB5, PTAR1,
RORB, PSAT1, SHC3, AL158071.4, ENSG00000289123, ENSG00000226668, ENSG00000291169, ENSG00000289356, TXN, DNAJC25, DNAJC25-GNG10, LRRC37A5P, RGS3, ZNF618, AL157829.1, LHX2, DPM2, SLC25A25, DYNC2I2, ZDHHC12, ENSG00000223478, IER5L, AIF1L, TMEM141, ENSG00000272896
